Relations of Homo sapiens SYNPO2 in curated interaction databases, through Pathway Commons

SYNPO2 interacts with ACTN2 (BioGRID) [PMID 20554076]; ATG16L1 (BioGRID) [PMID 23434281]; BAG3 (BioGRID) [PMID 23434281]; CDK6 (IntAct/BioGRID) [PMID 22094256]; DUX4L9 (IntAct) [PMID 26816005]; ESR2 (BioGRID) [PMID 29509190]; FLNA (BioGRID) [PMID 20554076, 23434281]; FLNC (BioGRID) [PMID 20554076]; FOXO1 (BioGRID) [PMID 36964488]; HSPA8 (BioGRID) [PMID 23434281]; ILK (IntAct) [PMID 21643011]; IPO13 (BioGRID) [PMID 17828378]; MAP1LC3A (BioGRID) [PMID 23434281]; MAPT (IntAct) [PMID 35063084]; MYC (BioGRID) [PMID 35013218]; MYCN (BioGRID) [PMID 35013218]; NEDD4 (IntAct/BioGRID) [PMID 35044719]; NTRK1 (BioGRID) [PMID 25921289]; PLK4 (IntAct/BioGRID) [PMID 26496610]; POLK (IntAct/BioGRID) [PMID 26496610]; RHOA (IntAct/BioGRID) [PMID 26496610]; SQSTM1 (BioGRID) [PMID 23434281]; STX7 (BioGRID) [PMID 23434281]; VPS18 (BioGRID) [PMID 23434281]; WNK1 (IntAct) [PMID 20936779].
SYNPO2 interacts with YTHDC1 (BioGRID) [PMID 34048709]; YWHAG (IntAct/BioGRID) [PMID 20936779]; YWHAZ (BioGRID) [PMID 20936779].